Gene list: GOBP_TAXIS
Species: Homo sapiens
Database: MSigDB 2026.2.Hs, GO biological process
Description: taxis
Exact source: GO:0042330

Members (429):
CXCL14, SEMA6D, CCL11, TAFA4, HMGB2, ZNF580, SEMA6B, NBL1, DEFB104A, MCU, LGR6, CCRL2, SEMA4G, CX3CL1, GAS6, P2RX4, FOSL1, MYO1F, CXCL8, ELMO2, PADI2, CH25H, S100A12, NRG1, EDN1,
L1CAM, ACKR3, JAML, PLCB2, CCR3, LPAR1, MIF, PTN, LECT2, TSC2, FER, CORO1A, CCL20, PRKCQ, C5, RNASE2, PF4V1, MIR424, SCRIB, IL6, PLEKHG5, DEFB124, MIR149, BIN2, CXCR5,
C3AR1, FPR1, ROBO2, CXCL10, PRKD1, TGFB2, LTB4R2, EFNA5, CAMK1D, PLA2G1B, FGF1, S100A7, SEMA5A, PIK3CA, CCL14, SPI1, TGFB1, DEFB114, ITGAV, RALA, GPR15LG, CORO1C, PDGFB, GAB1, RARRES2,
NINJ1, FGF16, THBS4, MAPK1, CCL21, NTRK3, ANOS1, ARHGEF16, ROBO1, CXCR4, CALCA, FLRT3, CCL28, GSTP1, VEGFA, ANO6, WNT7B, SLAMF8, SEMA4B, CCL24, BST1, FGF2, CXCL3, PLXNA3, SCG2,
FLT1, CSF1, C3, SEMA4F, LEF1, MMP2, P2RY12, C1QBP, DEFB130B, DEFA1B, MPP1, EDNRB, MIR16-1, VEGFB, MIR15A, SRP54, PLP2, CXCR3, HSD3B7, CYP7B1, ADGRA2, CCL23, MIR34A, ALOX5, LGALS3,
SEMA4A, MIR223, CD4, DEFB130A, ATOH7, PLAU, NTF3, MAPK14, CCL26, MET, PERP, ITGB2, PTK2B, KLRK1, PTPRO, IL10, PTPN2, PDGFA, PDGFRB, DAPK2, F2RL1, PIK3CB, DDT, S100A14, EDN2,
HMGB1, FGF7, SEMA3A, FGF4, RPS19, EDN3, TNFRSF11A, SEMA3B, EPHB1, SEMA6C, CXCL11, CCL4, DEFB133, CXCL2, CXCL13, PLD1, DUSP3, ELANE, PLA2G7, CYRIB, SEMA6A, C5AR2, FGFR1, AGR2, ANGPT1,
PARVA, TIRAP, AZU1, SEMA3E, HRAS, CCR9, ROBO3, SLC12A2, TNFSF18, TRPM2, NEDD9, ADAM8, PGF, XCL2, CCL17, XCL1, PDE4B, SEMA3G, IL12A, MAPK3, SBDS, DEFB104B, SEMA3C, CD74, OR10J5,
SAA1, CD300H, HBEGF, CXCL5, TREM2, CCL5, CCL16, EFNB2, BMPR2, ADAM10, RAC2, GPR25, CCL3, CREB3, TNFSF11, PPIB, FGF10, ITGA2, HGF, CCL27, DEFB131A, C5AR1, SPN, HRG, NRG3,
ARRB2, PTAFR, PLAUR, CCR2, ANXA1, SMOC2, DEFB103A, RNASE3, ACKR2, PIP5K1C, EGR3, YTHDF1, GREM1, IL6R, MACO1, SEMA4D, SLIT2, USP14, RIN3, SEMA5B, ABCC1, PIK3CD, KDR, PROK2, CCR7,
PPBP, CXCL12, FFAR2, CCR1, CDH13, VEGFD, RHOG, JAM3, LGALS9, IL17RA, MTUS1, PPM1F, DOCK4, ITGB3, F3, MYCBP2, MOSPD2, CXCL6, CTTN, SWAP70, SYK, BCAR1, DEFB110, MAP2K1, DSCAM,
STK39, DPEP1, RAB13, CCR4, LGMN, LYN, DEFA4, PLXNA4, RAC1, AKIRIN1, SMAD3, CCL22, CXCR1, NOTCH1, CXCL9, MEGF8, CXCR6, RAC3, SEMA4C, KIF21A, SEMA3D, GPR35, CXCL1, CCL3L3, MSMP,
AIF1, TMSB4X, BSG, TRPM4, CCL19, FGF8, PRKCD, ANGPT2, SLIT3, GBF1, CCR5, CCL15, WNT5A, DPP4, POU4F2, DUSP1, S1PR1, IL34, NTN1, PTK2, TREM1, RIPOR2, IL17RC, APP, SLIT1,
DEFB109B, TRPV4, ADGRE2, IL16, F7, MICOS10-NBL1, S100A4, STAP1, CXCR2, CHGA, TNFAIP6, CCL1, CCN3, PTPRJ, CXADR, CASR, CCL2, CORO1B, NR4A1, XCR1, PRKD2, CCL13, PLXNB3, COLEC10, OXSR1,
EPHA2, WNK1, FES, BMP4, S100A8, HOXB9, LYST, CALR, PDGFRA, STX4, ELMO3, PF4, DEFA1, PPIA, S100A9, CCR10, CCL4L2, ITGA1, CXCL17, DEFB103B, ENG, CCR8, SEMA7A, HSPB1, CX3CR1,
KIT, ALKBH1, RYK, FLRT2, UNC5C, STX3, NOVA2, APOA1, DNM1L, GPR183, DEFB1, CSF1R, ACKR4, MDK, CCR6, RHOA, ADAM17, CMTM1, SERPINE1, THBS1, DEFB4A, VEGFC, PIK3CG, CCL25, PIKFYVE,
TUBB2B, NCKAP1L, KLRC4-KLRK1, GDNF, PDGFD, FGF18, CCL7, MSTN, CKLF, GPNMB, CMKLR1, CCL8, AGTR1, FPR2, PIP5K1A, EPHA7, SEMA3F, CREB1, IL23A, SLC8B1, NRP1, CTSG, ELMO1, CCL18, RALBP1,
PTGDR2, GNA14, CXCL16, PLEC
